Organism: Homo sapiens
Source: Gene Ontology annotations
Aspect: molecular function
Evidence codes: IBA biological aspect of ancestor; IDA direct assay; IEA electronic annotation; IMP mutant phenotype; IPI physical interaction

Genes annotated directly (6):
- DNAL1: enables, IDA PMID:15845866; IMP PMID:21496787; IBA
- DNALI1: enables, IBA; IEA
- DYNC1LI1: enables, IPI with DYNC1H1 PMID:25272277; IBA
- DYNC2I1: enables, IEA
- DYNC2LI1: enables, IDA PMID:29742051; IBA
- TRIM58 (tripartite motif containing 58): enables, IEA

Genes annotated directly: enables, IBA (8):
DNAI1, DNAI2, DNAI3, DNAI4, DYNC1I1, DYNC1I2, DYNC1LI2, DYNC2I2

GO term: dynein heavy chain binding
Binding to a heavy chain of the dynein complex.
Identifier: GO:0045504
Parent terms: is a protein binding
